# PD179544

Organism: Homo sapiens
Source: Probes & Drugs

Targets (8):
- ADORA1 (adenosine A1 receptor): biochemical pActivity 5.28; cellular pActivity 5.05
- ADORA2A (adenosine A2a receptor): biochemical pActivity 4.21
- ADORA2B (adenosine A2b receptor): biochemical pActivity 4.21
- ADORA3 (adenosine A3 receptor): biochemical pActivity 8.34
- PDE4A (phosphodiesterase 4A): biochemical pActivity 4.15
- PDE4B (phosphodiesterase 4B): biochemical pActivity 4.15
- PDE4C (phosphodiesterase 4C): biochemical pActivity 4.15
- PDE4D (phosphodiesterase 4D): biochemical pActivity 4.15
